Temple-Baraitser syndrome ORPHA:420561
Homo sapiens, Enrichr library Orphanet Augmented 2021

Set type: genes associated with a disease
Resource: http://www.orphadata.org/

Genes (101):
- TTLL7 (tubulin tyrosine ligase like 7)
- GLRB (glycine receptor beta)
- C11orf87 (chromosome 11 open reading frame 87)
- RIMS1 (regulating synaptic membrane exocytosis 1)
- GRIK2 (glutamate ionotropic receptor kainate type subunit 2)
- KCNH1 (potassium voltage-gated channel subfamily H member 1)
- NFASC (neurofascin)
- PNMA2 (PNMA family member 2)
- SCG2 (secretogranin II)
- NMNAT2 (nicotinamide nucleotide adenylyltransferase 2)
- SPOCK1 (SPARC (osteonectin), cwcv and kazal like domains proteoglycan 1)
- NALF1 (NALCN channel auxiliary factor 1)
- NACAD (NAC alpha domain containing)
- KCTD16 (potassium channel tetramerization domain containing 16)
- DCLK2 (doublecortin like kinase 2)
- LSAMP (limbic system associated membrane protein)
- TENM3 (teneurin transmembrane protein 3)
- MAP6 (microtubule associated protein 6)
- VXN (vexin)
- KIAA1549L (KIAA1549 like)
- CRMP1 (collapsin response mediator protein 1)
- SNAP91 (synaptosome associated protein 91)
- MMP16 (matrix metallopeptidase 16)
- KCNS2 (potassium voltage-gated channel modifier subfamily S member 2)
- KCNC1 (potassium voltage-gated channel subfamily C member 1)
- OPCML (opioid binding protein/cell adhesion molecule like)
- FAXC (failed axon connections homolog, metaxin like GST domain containing)
- MAP1B (microtubule associated protein 1B)
- C14orf132 (chromosome 14 open reading frame 132)
- PCDHGC4 (protocadherin gamma subfamily C, 4)
- GFRA1 (GDNF family receptor alpha 1)
- SCHIP1 (schwannomin interacting protein 1)
- SNAP25 (synaptosome associated protein 25)
- NTM (neurotrimin)
- GRIA2 (glutamate ionotropic receptor AMPA type subunit 2)
- TMEM59L (transmembrane protein 59 like)
- NBEA (neurobeachin)
- RGS4 (regulator of G protein signaling 4)
- STMN2 (stathmin 2)
- CDK5R2 (cyclin dependent kinase 5 regulatory subunit 2)
- CSRNP3 (cysteine and serine rich nuclear protein 3)
- BRINP1 (BMP/retinoic acid inducible neural specific 1)
- ANK2 (ankyrin 2)
- RGS7 (regulator of G protein signaling 7)
- SLITRK1 (SLIT and NTRK like family member 1)
- CDR1 (cerebellar degeneration related 1)
- ATRNL1 (attractin like 1)
- PCDHB12 (protocadherin beta 12)
- NALCN (sodium leak channel, non-selective)
- PLPPR4 (phospholipid phosphatase related 4)
- SHC3 (SHC adaptor protein 3)
- PCDHGC5 (protocadherin gamma subfamily C, 5)
- EPHA5 (EPH receptor A5)
- KCNK2 (potassium two pore domain channel subfamily K member 2)
- STXBP1 (syntaxin binding protein 1)
- APLP1 (amyloid beta precursor like protein 1)
- MEIS3 (Meis homeobox 3)
- MGAT5B (alpha-1,6-mannosylglycoprotein 6-beta-N-acetylglucosaminyltransferase B)
- CLIP3 (CAP-Gly domain containing linker protein 3)
- DGKI (diacylglycerol kinase iota)
- CORO2B (coronin 2B)
- ADGRB2 (adhesion G protein-coupled receptor B2)
- ARNT2 (aryl hydrocarbon receptor nuclear translocator 2)
- MARCHF4 (membrane associated ring-CH-type finger 4)
- GRM5 (glutamate metabotropic receptor 5)
- PCDHB10 (protocadherin beta 10)
- FAT3 (FAT atypical cadherin 3)
- NDRG4 (NDRG family member 4)
- TUB (TUB bipartite transcription factor)
- FAM171B (family with sequence similarity 171 member B)
- PSD2 (pleckstrin and Sec7 domain containing 2)
- SYT1 (synaptotagmin 1)
- NLGN1 (neuroligin 1)
- PCLO (piccolo presynaptic cytomatrix protein)
- TENM2 (teneurin transmembrane protein 2)
- GUCY1A2 (guanylate cyclase 1 soluble subunit alpha 2)
- ADGRA1 (adhesion G protein-coupled receptor A1)
- FAM13C (family with sequence similarity 13 member C)
- CAP2 (cyclase associated actin cytoskeleton regulatory protein 2)
- CHN1 (chimerin 1)
- CLVS2 (clavesin 2)
- MAP2 (microtubule associated protein 2)
- FGF14 (fibroblast growth factor 14)
- SCN8A (sodium voltage-gated channel alpha subunit 8)
- CACNA2D1 (calcium voltage-gated channel auxiliary subunit alpha2delta 1)
- TLN2 (talin 2)
- PALM2AKAP2 (PALM2 and AKAP2 fusion)
- PDE1C (phosphodiesterase 1C)
- SLC6A17 (solute carrier family 6 member 17)
- GAP43 (growth associated protein 43)
- FGF1 (fibroblast growth factor 1)
- HSPA12A (heat shock protein family A (Hsp70) member 12A)
- SCN2A (sodium voltage-gated channel alpha subunit 2)
- ANO4 (anoctamin 4)
- MAPK8IP1 (mitogen-activated protein kinase 8 interacting protein 1)
- FMN2 (formin 2)
- EDIL3 (EGF like and discoidin domains 3)
- DCLK1 (doublecortin like kinase 1)
- PRICKLE2 (prickle planar cell polarity protein 2)
- C10orf90 (chromosome 10 open reading frame 90)
- FRMPD4 (FERM and PDZ domain containing 4)
